Gene list: unilateral retinoblastoma
Species: Homo sapiens
Database: Harmonizome dataset DISEASES Text-mining Gene-Disease Association Evidence Scores
Description: A retinoblastoma that effects only one eye. (Human Disease Ontology, DOID_4651)
Set type: disease
Association: gene-disease associations from automated text-mining of biomedical literature
Measurement: association by text-mining

Genes (19):
- RB1 (RB transcriptional corepressor 1)
- ESD (esterase D)
- COX5A (cytochrome c oxidase subunit 5A)
- GREM2 (gremlin 2, DAN family BMP antagonist)
- NDP (norrin cystine knot growth factor NDP)
- RBL2 (RB transcriptional corepressor like 2)
- ABCC4 (ATP binding cassette subfamily C member 4 (PEL blood group))
- PER3 (period circadian regulator 3)
- ABCC2 (ATP binding cassette subfamily C member 2)
- ABCC1 (ATP binding cassette subfamily C member 1 (ABCC1 blood group))
- SKP2 (S-phase kinase associated protein 2)
- PER2 (period circadian regulator 2)
- PIDD1 (p53-induced death domain protein 1)
- PER1 (period circadian regulator 1)
- DHFR (dihydrofolate reductase)
- ABCG2 (ATP binding cassette subfamily G member 2 (JR blood group))
- MYCN (MYCN proto-oncogene, bHLH transcription factor)
- NME4 (NME/NM23 nucleoside diphosphate kinase 4)
- NME3 (NME/NM23 nucleoside diphosphate kinase 3)
